Relations of Homo sapiens CASTOR3P in MSigDB transcription factor motif sets, through Pathway Commons

CASTOR3P has its expression controlled by FOXF2.